Disease: extranodal marginal zone lymphoma of mucosa-associated lymphoid tissue
Species: Danio rerio
Database: Alliance of Genome Resources disease annotations
Description: A marginal zone B-cell lymphoma that has material basis in mucosal tissue involved in antibody production.
Identifier: DOID:0050909
Synonyms: LYMPHOMA, MUCOSA-ASSOCIATED LYMPHOID TYPE; Lymphoma of Mucosa Associated Lymphoid Tissue; MALT lymphoma; MALT lymphoma of the dura; MALT LYMPHOMA, SOMATIC; mucosa associated lymphoid tissue lymphoma
Parent terms: is a marginal zone lymphoma
Evidence codes: IEA electronic annotation

Associated genes (9):
- bcl10 (BCL10 immune signaling adaptor): implicated via orthology, IEA based on BCL10 (Hsa)
- birc2 (baculoviral IAP repeat containing 2): implicated via orthology, IEA based on BIRC3 (Hsa)
- cxcr4a (C-X-C motif chemokine receptor 4a): marker via orthology, IEA based on CXCR4 (Hsa)
- cxcr4b (C-X-C motif chemokine receptor 4b): marker via orthology, IEA based on CXCR4 (Hsa)
- malt1 (MALT paracaspase 1): implicated via orthology, IEA based on MALT1 (Hsa)
- mhc2daa (major histocompatibility complex class II DAA gene): implicated via orthology, IEA based on HLA-DQA1 (Hsa)
- mhc2dga (major histocompatibility complex class II DGA gene): implicated via orthology, IEA based on HLA-DQA1 (Hsa)
- si:busm1-194e12.8 (si:busm1-194e12.8): implicated via orthology, IEA based on HLA-DQA1 (Hsa)
- zgc:123107 (zgc:123107): implicated via orthology, IEA based on HLA-DQA1 (Hsa)
